Organism: Drosophila melanogaster
Source: FlyBase phenotype annotations (phenotypic class, or the anatomical structure affected)
Further genes annotated only to more specific terms: 1445

Genes whose perturbation gives this phenotype (10):
- Abd-B (Abdominal B): Abd-B<M8> PMID:1911392
- amos (absent MD neurons and olfactory sensilla): amos<Tft> PMID:12702684
- ash2 (absent, small, or homeotic discs 2): ash2<S112411> (ectopic) PMID:12068954
- E(z) (Enhancer of zeste): E(z)<Trm> (ectopic) PMID:11729158
- ftz (fushi tarazu): ftz<Ual3> (posterior) PMID:2876778; ftz<Ual2> (posterior) PMID:2876778; ftz<Ual1> (posterior) PMID:2876778
- hep (hemipterous): hep<1> (dorsal, rescuable maternal effect) PMID:8521475
- Kr (Kruppel): Kr<unspecified>
- M(3)80 (Minute (3) 80): M(3)80<1> (heat sensitive) PMID:6795082
- mxc (multi sex combs): mxc<1> PMID:7854313; mxc<SO> PMID:7854313; mxc<G43> PMID:7854313
- Ubx (Ultrabithorax): Ubx<abx-2> PMID:4028162; Ubx<Cbx-Hm> PMID:3124114; Ubx<Cbx-M1> PMID:3124114; 4 more

Phenotype: adult mesothoracic segment
Any mesothoracic segment of the adult.
Identifier: FBbt:00003021
Synonyms: mesothorax; t2; thoracic segment 2
Parent terms: is a mesothoracic segment; is a adult thoracic segment
Child terms with annotated genes: wing nerve (20); adult mesothoracic sensillum (298); adult external mesothorax (292); mesothoracic leg (65); wing (1234); somatic muscle of mesothorax (141); adult mesothoracic segment posterior compartment (1)
